PRSS1 (Homo sapiens): relations recorded in curated interaction databases

PRSS1 interacts with ACE2 (BioGRID) [PMID 36057605]; ACP3 (BioGRID) [PMID 24981860]; ADGRV1 (BioGRID) [PMID 33961781]; AGRN (BioGRID) [PMID 29872149]; AIMP2 (BioGRID) [PMID 35546148]; ALB (IntAct/BioGRID) [PMID 15174051]; APP (BIND); ASXL1 (BioGRID) [PMID 36180891]; ASXL2 (BioGRID) [PMID 36180891]; ASXL3 (BioGRID) [PMID 36180891]; BTF3 (BioGRID) [PMID 33644029]; CDC73 (BioGRID) [PMID 27462432]; CDY2A (IntAct/BioGRID) [PMID 24981860]; CDY2B (IntAct/BioGRID) [PMID 24981860]; CEP250 (BioGRID) [PMID 23443559]; CFTR (IntAct) [PMID 36012204]; CHD3 (BioGRID) [PMID 28977666]; CHD4 (BioGRID) [PMID 28977666]; DDX24 (BioGRID) [PMID 35864588]; DDX5 (BioGRID) [PMID 22939629]; DEFA5 (HPRD) [PMID 12021776]; EPAS1 (IntAct/BioGRID) [PMID 24981860]; EPHA1 (IntAct/BioGRID) [PMID 35384245]; EPHA3 (IntAct/BioGRID) [PMID 35384245]; F10 (BIND).
PRSS1 interacts with FANCM (IntAct/BioGRID) [PMID 24981860]; FOXA1 (BioGRID) [PMID 27926873]; GATA2 (IntAct/BioGRID) [PMID 35140242]; GRB2 (IntAct) [PMID 17474147]; HSPA5 (BioGRID) [PMID 33961781]; HUWE1 (IntAct/BioGRID) [PMID 26496610]; KAT6A (BioGRID) [PMID 36180891]; KBTBD4 (BioGRID) [PMID 33417871]; KDM6A (IntAct/BioGRID) [PMID 24981860]; KRT1 (BioGRID) [PMID 26344197]; KRT10 (BioGRID) [PMID 26344197]; KRT17 (BioGRID) [PMID 29859926]; KRT2 (BioGRID) [PMID 26344197]; LATS1 (BioGRID) [PMID 35941108]; LGR4 (BioGRID) [PMID 24639526]; LINC00839 (BioGRID) [PMID 30631154]; MYC (BioGRID) [PMID 35013218]; MYCN (BioGRID) [PMID 35013218]; NCAPG (IntAct/BioGRID) [PMID 24981860]; NFKB1 (IntAct) [PMID 25609649]; NMRAL1 (BioGRID) [PMID 31796584]; NR2C2 (BioGRID) [PMID 30463901]; NUDCD2 (BioGRID) [PMID 32665550]; PINK1 (BioGRID) [PMID 31300519]; PIWIL4 (IntAct/BioGRID) [PMID 24981860].
PRSS1 interacts with PPM1B (BioGRID) [PMID 37506885]; PPP2R2B (IntAct) [PMID 19156129]; PRDM5 (IntAct/BioGRID) [PMID 24981860]; PRKN (BioGRID) [PMID 32929329, 35256949]; PRMT3 (IntAct/BioGRID) [PMID 24981860]; PRSS2 (BioGRID) [PMID 33961781]; PSMD14 (BioGRID) [PMID 30745168]; PTPN4 (HPRD) [PMID 8910369]; RAD51 (IntAct/BioGRID) [PMID 24981860]; RNF31 (BioGRID) [PMID 27545878]; SEMG1 (BioGRID) [PMID 24981860]; SERPINA1 (HPRD) [PMID 11057674]; SERPINB13 (HPRD) [PMID 10512713]; SERPINB8 (BioGRID/HPRD) [PMID 9402754]; SERPINF2 (BioGRID/HPRD) [PMID 2437112, 9169621]; SNCA (IntAct/BioGRID) [PMID 26496610, 31270237]; SOD1 (IntAct) [PMID 26496610]; SPINK5 (HPRD) [PMID 10419450]; STK38L (IntAct/BioGRID) [PMID 24366813]; TRIM67 (BioGRID) [PMID 36215168]; TST (HPRD) [PMID 8340386]; UBE3A (BioGRID) [PMID 31329371]; VPS18 (IntAct/BioGRID) [PMID 26496610]; WTAP (IntAct/BioGRID) [PMID 29507755]; ZFP36L2 (BioGRID) [PMID 29449217].
PRSS1 interacts with ZFYVE16 (BioGRID) [PMID 34761192]; ZRANB1 (BioGRID) [PMID 35944360].